# ADRA2C

Organism: Homo sapiens
Source: miEAA, NPInter mature

microRNAs (26):
- hsa-miR-4782-3p
- hsa-miR-1976
- hsa-miR-30e-3p
- hsa-miR-96-3p
- hsa-miR-3128
- hsa-miR-367-3p
- hsa-miR-129-2-3p
- hsa-miR-6766-3p
- hsa-miR-1915-3p
- hsa-miR-1267
- hsa-miR-219a-1-3p
- hsa-miR-205-3p
- hsa-miR-4313
- hsa-miR-802
- hsa-miR-502-3p
- hsa-miR-30a-3p
- hsa-miR-429
- hsa-miR-545-3p
- hsa-miR-138-2-3p
- hsa-miR-30d-3p
- hsa-miR-182-3p
- hsa-miR-222-3p
- hsa-miR-1250-5p
- hsa-miR-494-3p
- hsa-miR-1271-5p
- hsa-miR-4254
